# nephric duct

Organism: Mus musculus
Source: Alliance of Genome Resources curated wild-type expression
Aspect: anatomical structure
Further genes annotated only to more specific terms: 347

The nephric duct (nd) (syn: mesonephric duct, Wolffian duct) (TS:14-TS:24). Paired epithelial ducts which develop early in development (TS:14) in the cranial/anterior intermediate mesoderm and extend caudally down the rostro-caudal axis of the embryo to terminate at the cloaca. The nephric duct is subdivided along its anterior-posterior length, into the pronephric portion, mesonephric portion (part of the mesonephros) (located in mesonephros, anterior), metanephric portion (adjacent to the metanephros) and common nephric duct (posterior portion below the metanephros). These regions are stage-dependant, with the pronephric portion present at TS:14 in the pronephros, the mesonpehric portion from TS:15 in the mesonephros and posterior to these, the metanerphric portion from TS:17. The regions are part of either the urinary or reproductive system. After the urogenital sinus extends from the cloaca, the nephric duct connects to the dorsal side of the caudal urogenital sinus at the urogenital sinus ridge. The ducts are marked by Cdh1 and Hoxb7. As the ontology becomes gender-specific, the nephric duct becomes the nephric duct of male/female (from TS:20).

Genes expressed here (154):
- Tcf21: (TS23, RNA in situ) PMID:9733105
- Tshz3: (TS17, RNA in situ)
- Shh: (TS21, RNA in situ) PMID:19842175; (TS21, RT-PCR) PMID:24370450
- Mga: (TS20, knock-in reporter) PMID:29066359; (TS15, knock-in reporter) PMID:29066359
- Cd44 (CD44 antigen): (TS21, RT-PCR) PMID:26934381; (TS23, RT-PCR) PMID:26934381
- Spry1: (TS19, RNA in situ) PMID:22410172
- Vangl2: (TS19, immunohistochemistry) PMID:20534871
- Mapk3: (TS17, immunohistochemistry) PMID:23542432
- Pax2: (TS22, immunohistochemistry) PMID:24142560; (TS15, RNA in situ) PMID:7577673; 49 more
- Mapk1: (TS17, immunohistochemistry) PMID:23542432
- Mmab: (TS17, RNA in situ) PMID:23022071
- Gata3: (TS18, RNA in situ) PMID:15339983; (TS17, RNA in situ) PMID:16216236; 2 more
- Cyp26a1: (TS17, RNA in situ) PMID:10354487
- Pax1: (TS19, RNA in situ) PMID:7649395
- Fzd6: (TS17, RNA in situ) PMID:10559494
- Vsnl1: (TS17, immunohistochemistry) PMID:22138150
- Slc7a8: (TS17, RNA in situ) PMID:10610726
- Hoxb6: (TS19, RNA in situ) PMID:8104549
- Smad2: (TS21, RNA in situ) PMID:9566949
- Ret: (TS15, RNA in situ) PMID:8575306; (TS15, RNA in situ) PMID:15196959; 17 more
- Hoxb7: (TS20, RNA in situ) PMID:1983116; (TS22, RNA in situ) PMID:1983116; 1 more
- Hoxc11: (TS21, RNA in situ) PMID:9510030
- Npnt: (TS17, immunohistochemistry) PMID:11470831; (TS19, immunohistochemistry) PMID:11470831
- Mgp: (TS17, RNA in situ)
- Tbx2 (T-box 2): (TS15, RNA in situ) PMID:22223620; (TS19, RNA in situ) PMID:22223620; 1 more
- Cobl: (TS17, knock-in reporter) PMID:7586755
- Sim1: (TS15, RNA in situ) PMID:8812055; (TS19, RNA in situ) PMID:16545622
- Mmut: (TS17, RNA in situ) PMID:23022071
- Shisa3: (TS16, RNA in situ) PMID:17481602
- Sema5a (sema domain, seven thrombospondin repeats (type 1 and type 1-like), transmembrane domain (TM) and short cytoplasmic domain, (semaphorin) 5A): (TS17, RNA in situ)
- Mmp7: (TS23, RT-PCR) PMID:26934381; (TS21, RT-PCR) PMID:26934381
- Plet1: (TS17, RNA in situ) PMID:17576135; (TS20, RNA in situ) PMID:15339983; 2 more
- Gdf5: (TS23, RT-PCR) PMID:26934381; (TS21, RT-PCR) PMID:26934381
- Esr1: (TS24, RNA in situ) PMID:10330493; (TS21, RNA in situ) PMID:9256346
- Hnf1b: (TS17, RNA in situ) PMID:1685890; (TS19, RNA in situ) PMID:1685890; 1 more
- Hoxb1: (TS15, RNA in situ) PMID:1673098
- Map3k5: (TS15, RNA in situ) PMID:17602894
- Fstl1: (TS15, RNA in situ) PMID:17129766
- Cebpb (CCAAT/enhancer binding protein beta): (TS21, RT-PCR) PMID:26934381; (TS23, RT-PCR) PMID:26934381
- Cdx1: (TS20, immunohistochemistry) PMID:7900985; (TS17, immunohistochemistry) PMID:7900985
- Gdf11 (growth differentiation factor 11): (TS18, RNA in situ) PMID:12729564
- Mmp9: (TS23, RT-PCR) PMID:26934381; (TS21, RT-PCR) PMID:26934381
- Mycn: (TS21, knock-in reporter) PMID:24397388
- Bmpr1b: (TS20, RNA in situ) PMID:7750489
- Gpd1: (TS17, RNA in situ)
- Gdnf (glial cell line derived neurotrophic factor): (TS18, RT-PCR) PMID:10322633
- Notch1 (notch 1): (TS21, RNA in situ) PMID:15882997
- Gria4: (TS17, RNA in situ)
- Sall4: (TS20, immunohistochemistry) PMID:23825698; (TS19, immunohistochemistry) PMID:23825698
- Dkk1: (TS23, RT-PCR) PMID:26934381; (TS16, RNA in situ) PMID:24479159; 4 more
- Cdh1 (cadherin 1): (TS17, RNA in situ) PMID:16216236; (TS19, immunohistochemistry) PMID:12761851; 5 more
- Notch2: (TS21, RNA in situ) PMID:15882997
- Spint2: (TS20, RNA in situ) PMID:15339983; (TS18, RNA in situ) PMID:15339983
- Ror2: (TS19, RNA in situ) PMID:24753105
- Nphp1: (TS17, RNA in situ)
- Etl4: (TS23, RNA in situ) PMID:26678520
- Cradd (CASP2 and RIPK1 domain containing adaptor with death domain): (TS19, knock-in reporter) PMID:15865046; (TS20, knock-in reporter) PMID:15865046
- Esrrg: (TS19, immunohistochemistry) PMID:21138943
- Esrp1: (TS15, RNA in situ) PMID:23233200; (TS17, RNA in situ) PMID:23233200
- Cdh16: (TS17, RNA in situ) PMID:10473139; (TS22, RNA in situ) PMID:10473139; 2 more
- Neurl1a: (TS21, RNA in situ) PMID:11997106
- Eno1: (TS20, RNA in situ) PMID:15339983; (TS18, RNA in situ) PMID:15339983
- Tbx3: (TS19, RNA in situ) PMID:22223620; (TS15, RNA in situ) PMID:22223620
- Hoxd9: (TS17, RNA in situ) PMID:2569970
- Tmsb10: (TS20, RNA in situ) PMID:8925915
- Bmp7: (TS14, knock-in reporter) PMID:17936743; (TS15, RNA in situ) PMID:8792608
- Aldh1a3 (aldehyde dehydrogenase family 1, subfamily A3): (TS19, RNA in situ) PMID:29093497
- Cdkn2a: (TS21, RT-PCR) PMID:26934381; (TS23, RT-PCR) PMID:26934381
- Lemd2: (TS17, knock-in reporter) PMID:25790465
- Acaa1b: (TS17, RNA in situ)
- Jag1: (TS17, RNA in situ) PMID:16410827
- Six2: (TS18, RT-PCR) PMID:10322633
- Fmn1: (TS21, RNase protection) PMID:7517224; (TS20, RNase protection) PMID:7517224
- Fzd9: (TS17, RNA in situ) PMID:10198163
- Pkd1: (TS20, knock-in reporter) PMID:23933588
- Fosl1: (TS23, RT-PCR) PMID:26934381; (TS21, RT-PCR) PMID:26934381
- Fgfr2: (TS22, RNA in situ) PMID:7655084; (TS17, RNA in situ) PMID:21128305
- Matn2: (TS17, RNA in situ)
- Ctnnbip1: (TS17, immunohistochemistry) PMID:17803964; (TS19, immunohistochemistry) PMID:17803964; 1 more
- Entpd5: (TS17, RNA in situ)
- Gpr183: (TS17, RNA in situ)
- Cd2ap: (TS19, immunohistochemistry) PMID:18177421; (TS18, immunohistochemistry) PMID:18177421
- Cd24a: (TS20, RNA in situ) PMID:15339983; (TS19, RNA in situ)
- Cubn: (TS23, RT-PCR) PMID:26934381; (TS21, RT-PCR) PMID:26934381
- S1pr3: (TS17, RNA in situ)
- Foxc1 (forkhead box C1): (TS15, RNA in situ) PMID:10704385
- Hoxd8: (TS17, RNA in situ) PMID:1982431
- Nfia: (TS15, RNA in situ) PMID:17530927; (TS19, RNA in situ) PMID:17530927
- Prickle2: (TS17, RNA in situ)
- Pou5f1: (TS21, RT-PCR) PMID:26934381; (TS23, RT-PCR) PMID:26934381
- Hoxc10: (TS21, RNA in situ) PMID:9510030
- Cldn6: (TS18, RNA in situ) PMID:15339983; (TS20, RNA in situ) PMID:15339983; 1 more
- Wnt6: (TS17, RNA in situ) PMID:27122540; (TS15, RNA in situ) PMID:27122540; 1 more
- Lamb1 (laminin B1): (TS17, RNA in situ) PMID:17452023
- Unc5cl: (TS17, RNA in situ)
- Gulp1: (TS17, RNA in situ)
- Adh1: (TS19, RNA in situ) PMID:8892527; (TS17, RNA in situ) PMID:8892527
- Gng2: (TS17, RNA in situ)
- Epha7: (TS19, RNA in situ) PMID:8541219
- Fbp1: (TS17, RNA in situ)
- Krt18: (TS19, RNA in situ) PMID:9810706
- Fzd7: (TS17, RNA in situ) PMID:27122540
- Kit (Kit proto-oncogene receptor tyrosine kinase): (TS15, RNA in situ) PMID:1713863
- Ccne2: (TS17, RNA in situ)
- Fgf7: (TS23, RT-PCR) PMID:26934381; (TS21, RT-PCR) PMID:26934381; 1 more
- Hoxa1: (TS15, RNA in situ) PMID:1673098
- Lzts2: (TS18, RNA in situ) PMID:21949185
- Ywhaq: (TS20, RNA in situ) PMID:15339983
- Aldh1a2: (TS15, RNA in situ) PMID:21521737
- Tmprss2: (TS16, RNA in situ) PMID:11169526; (TS18, RNA in situ) PMID:11169526
- Wnt9b: (TS19, RNA in situ) PMID:24852367; (TS21, RNA in situ) PMID:24852367; 4 more
- Klf5: (TS18, RNA in situ) PMID:17576135
- Krt8: (TS21, immunohistochemistry) PMID:31300484; (TS19, RNA in situ) PMID:9810706; 1 more
- Trp53: (TS19, RNA in situ) PMID:21420949; (TS20, RNA in situ) PMID:21420949; 1 more
- Itih5: (TS17, RNA in situ)
- Alx4: (TS17, RNA in situ) PMID:16039644
- Smoc2: (TS20, RNA in situ) PMID:15998744; (TS20, RNA in situ) PMID:19842175; 3 more
- Aff1: (TS20, RNA in situ) PMID:9365243; (TS19, RNA in situ) PMID:9365243
- Pid1: (TS17, RNA in situ)
- Wnt7b: (TS21, RNA in situ) PMID:11493536
- Wt1: (TS18, RNA in situ) PMID:12783782
- Dgcr2: (TS15, RNA in situ) PMID:9107688
- Prickle1: (TS20, RNA in situ) PMID:14516664
- Pax8: (TS15, RNA in situ) PMID:17300925; (TS15, immunohistochemistry) PMID:33795229; 4 more
- Runx2: (TS23, RT-PCR) PMID:26934381; (TS21, RT-PCR) PMID:26934381
- Wfdc2: (TS17, RNA in situ)
- Fras1: (TS20, RNA in situ) PMID:12766769
- Pdgfra: (TS17, RNA in situ)
- Hoxb8 (homeobox B8): (TS23, RNA in situ)
- Myo15b: (TS17, RNA in situ)
- Emx2: (TS20, RNA in situ) PMID:9165114; (TS21, RNA in situ) PMID:9453363; 8 more
- Pcdh19: (TS15, RNA in situ) PMID:16682261; (TS17, RNA in situ) PMID:16682261
- Mecom: (TS15, RNA in situ) PMID:1893871
- Acvr2b: (TS18, RNA in situ) PMID:12729564
- Sry: (TS19, RT-PCR) PMID:8617507
- Tcn2 (transcobalamin 2): (TS17, RNA in situ)
- Lama1: (TS18, immunohistochemistry) PMID:10625553
- Rdh10: (TS15, RNA in situ) PMID:17849458; (TS22, RNA in situ) PMID:17849458
- Lhx1: (TS17, RNA in situ) PMID:10704385; (TS17, RNA in situ) PMID:17452023; 22 more
- Gfra1: (TS17, knock-in reporter) PMID:23542432; (TS15, knock-in reporter) PMID:23542432
- Grhl2: (TS16, immunohistochemistry) PMID:25788534
- Cited1: (TS17, RNA in situ) PMID:9533950
- Aldh1a1: (TS20, RNA in situ) PMID:18391535; (TS17, immunohistochemistry) PMID:10570467
- Lama5: (TS18, immunohistochemistry) PMID:10625553
- Mmaa (methylmalonic aciduria (cobalamin deficiency) type A): (TS17, RNA in situ) PMID:23022071
- Ran: (TS19, RNA in situ) PMID:11900983
- Gja1 (gap junction protein, alpha 1): (TS17, RNA in situ)
- Uchl1: (TS17, immunohistochemistry) PMID:14562616
- Cdh3: (TS17, immunohistochemistry) PMID:8955792; (TS20, immunohistochemistry) PMID:8955792; 1 more
- Gdf6: (TS19, RNA in situ) PMID:32737436
- Gen1: (TS17, RNA in situ) PMID:29483821
- Wnt11: (TS15, RNA in situ) PMID:8951078; (TS14, RNA in situ) PMID:8951078
- Tcf7: (TS23, RT-PCR) PMID:26934381; (TS21, RT-PCR) PMID:26934381
- Mdm2: (TS19, RNA in situ) PMID:21420949; (TS20, RNA in situ) PMID:21420949; 1 more

Identifier: EMAPA:16577
Parent terms: part of genitourinary system
Child terms with annotated genes: nephric duct, mesonephric portion (270); nephric duct, metanephric portion (118); nephric duct, pronephric portion (2); nephric duct of female (138); nephric duct of male (291); common nephric duct (13)
